Organism: Homo sapiens
Source: miEAA, miRTarBase mature

microRNAs (15):
hsa-miR-19b-3p hsa-miR-30e-5p hsa-miR-93-5p hsa-miR-20a-5p hsa-miR-30b-5p hsa-miR-1226-3p hsa-miR-17-5p hsa-miR-92a-3p hsa-miR-20b-5p hsa-miR-30a-5p hsa-miR-106b-5p hsa-miR-130b-3p hsa-miR-30c-5p hsa-miR-519d-3p hsa-miR-30d-5p

microRNA set: RPA2
